# Ventricular Fibrillation, Paroxysmal Familial, 1

Organism: Homo sapiens
Source: DisGeNET, all sources
Class: Disease or Syndrome

Score 0.3 or more (2):
- SCN5A (sodium voltage-gated channel alpha subunit 5)
- DPP6 (dipeptidyl peptidase like 6)

Score below 0.1, mostly text-mined (40):
- BRD2 (bromodomain containing 2)
- AMH (anti-Mullerian hormone)
- PGD (phosphogluconate dehydrogenase)
- SLCO2A1 (solute carrier organic anion transporter family member 2A1)
- FSHR (follicle stimulating hormone receptor)
- HLA-G (major histocompatibility complex, class I, G)
- SMAD3 (SMAD family member 3)
- RYR2 (ryanodine receptor 2)
- DRC10 (dynein regulatory complex subunit 10)
- AREG (amphiregulin)
- CACNA2D1 (calcium voltage-gated channel auxiliary subunit alpha2delta 1)
- CALM1 (calmodulin 1)
- CLTB (clathrin light chain B)
- CYP2B6 (cytochrome P450 family 2 subfamily B member 6)
- DMPK (DM1 protein kinase)
- ESR1 (estrogen receptor 1)
- ESR2 (estrogen receptor 2)
- FGF1 (fibroblast growth factor 1)
- FMR1 (fragile X messenger ribonucleoprotein 1)
- GALNS (galactosamine (N-acetyl)-6-sulfatase)
- GH1 (growth hormone 1)
- HIF1A (hypoxia inducible factor 1 subunit alpha)
- IL3 (interleukin 3)
- CXCL8 (C-X-C motif chemokine ligand 8)
- KCND3 (potassium voltage-gated channel subfamily D member 3)
- KCNJ8 (potassium inwardly rectifying channel subfamily J member 8)
- KCNMB1 (potassium calcium-activated channel subfamily M regulatory beta subunit 1)
- LHCGR (luteinizing hormone/choriogonadotropin receptor)
- MUC4 (mucin 4, cell surface associated)
- PGR (progesterone receptor)
- SLC6A4 (solute carrier family 6 member 4)
- SOD2 (superoxide dismutase 2)
- TP53 (tumor protein p53)
- TP73 (tumor protein p73)
- PGRMC1 (progesterone receptor membrane component 1)
- KCNE5 (potassium voltage-gated channel subfamily E regulatory subunit 5)
- LEF1 (lymphoid enhancer binding factor 1)
- SCN3B (sodium voltage-gated channel beta subunit 3)
- ARHGAP24 (Rho GTPase activating protein 24)
- IL31RA (interleukin 31 receptor A)

UMLS: C2751898
